Abnormal Testosterone Level MP:0011385
Mus musculus, Enrichr library MGI Mammalian Phenotype Level 4 2024

Set type: genes associated with a phenotype
Resource: http://www.informatics.jax.org/

Genes (12):
- Abca1 (ATP-binding cassette, sub-family A member 1)
- Cyp17a1 (cytochrome P450, family 17, subfamily a, polypeptide 1)
- Hsd17b3 (hydroxysteroid (17-beta) dehydrogenase 3)
- Hsd3b1 (hydroxy-delta-5-steroid dehydrogenase, 3 beta- and steroid delta-isomerase 1)
- Lhcgr (luteinizing hormone/choriogonadotropin receptor)
- Myc (Myc proto-oncogene, bHLH transcription factor)
- Npy2r (neuropeptide Y receptor Y2)
- Nr5a1 (nuclear receptor subfamily 5, group A, member 1)
- Pde8a (phosphodiesterase 8A)
- Prkaa1 (protein kinase, AMP-activated, alpha 1 catalytic subunit)
- Sgpl1 (sphingosine phosphate lyase 1)
- Tmprss2 (transmembrane protease, serine 2)
